GO term: nephrocyte filtration
Species: Drosophila melanogaster
Database: Gene Ontology annotations
Description: The process by which hemolymph is filtered based on size and charge through a nephrocyte filtration barrier formed by the basement membrane and nephrocyte diaphragm.
Identifier: GO:0097206
Parent terms: is a renal filtration
Aspect: biological process
Evidence codes: IMP mutant phenotype

Genes annotated directly (7):
- Mec2 (Mec2): involved in, IMP PMID:23291470
- Rac1 (Rac1): involved in, IMP PMID:23291470
- sns (sticks and stones): involved in, IMP PMID:18971929; IMP PMID:23291470
- kirre (kin of irre): involved in, IMP PMID:18971929; IMP PMID:23291470
- Cubn (Cubilin): involved in, IMP PMID:23291470
- Amnionless (amnionless): involved in, IMP PMID:23291470
- Cdc42 (Cell division cycle 42): involved in, IMP PMID:23291470
